# abnormal corticospinal tract morphology

Organism: Mus musculus (genes given as human orthologs)
Source: Harmonizome dataset MPO Gene-Phenotype Associations
Set type: phenotype
Association: gene-phenotype associations from phenotyping studies of knockout mice
Measurement: association by various assays depending on phenotype

any structural anomaly of the corticospinal fibers that arise from the pyramidal cells within the cerebral cortex layer V of the precentral motor area, the premotor area and the postcentral gyrus, then descend into and through the medulla to form the lateral corticospinal tract and the anterior corticospinal tract (Mammalian Phenotype Ontology, MP_0002878)

Genes (12):
HSPD1, DCC, ALS2, UNC5C, EFNB3, CHN1, NMNAT2, NTN1, EPHA4, BHLHE22, CELSR3, L1CAM

Link: http://www.informatics.jax.org/searches/Phat.cgi?id=MP:0002878
